Factors involved in megakaryocyte development and platelet production
Homo sapiens, Harmonizome dataset Reactome Pathways

Link: http://www.reactome.org/PathwayBrowser/#/R-HSA-983231
Set type: pathway
Association: protein-pathway associations from curated pathways
Measurement: association by literature curation

Genes (125):
TP53 PRKAR2A DOCK10 PHF21A GATA1 RACGAP1 EHD3 KIF4A HBD GATA3 IFNA14 HBB KIF5B GATA2 HDAC2 PRKACA SH2B3 IRF1 MAFF CABLES2 KIF5A KLC2 EP300 RBSN HBE1
IRF3 KIF2A DOCK7 ITPK1 H3C15 CDK2 KLC4 PRKACG KIF5C HBG2 KIF22 RAB5A KIF15 CAPZA1 DOCK5 JAK2 KIF23 DOCK3 KIF9 HBG1 IRF2 PRKAR2B JMJD1C VPS45 KLC1
AKAP1 KIF11 DOCK8 DOCK6 IFNA2 RAD51C GATA5 IFNA6 MFN1 KIF4B ABL1 KIF20A MYB IFNA16 DOCK4 ZFPM2 KIF26A AK3 CBX5 HMG20B IFNA10 HDAC1 PRKAR1A DOCK1 DOCK2
MAFK IFNA7 MAFG IFNA4 IFNA1 AKAP10 RAD51B CAPZB IFNB1 CAPZA2 DOCK11 DOCK9 RAC1 KIF2B WEE1 KDM1A CENPE CDK5 KIF3B EHD2 IRF7 EHD1 PRKACB IFNA8 ZFPM1
SH2B1 CREBBP H3-3A KIF3A IFNA5 PRKAR1B SH2B2 KIFAP3 GATA4 MFN2 KIF3C GATA6 RCOR1 KIFC1 NFE2 KIF18A H3C1 SIN3A CDC42 CABLES1 KLC3 CARMIL1 IFNA21 KIF2C IFNA17
